# mitochondrial outer membrane (GO:0005741)

Organism: Caenorhabditis elegans
Source: WormEnrichr library GO Cellular Component GeneRIF Predicted zscore
Set type: genes predicted for the term from their co-expression with genes already linked to it

Genes (200):
aak-1, abcf-3, acl-8, adsl-1, alfa-1, algn-8, algn-9, app-1, arp-1, arrd-13, atad-3, B0001.4, B0261.7, bath-44, bckd-1B, bpl-1, bre-3, C05D11.1, C09D4.4, C16A11.4, C27F2.7, C30F12.2, C30G12.6, C32F10.8, C48B4.9,
catp-6, cchl-1, cct-2, cct-6, cct-7, ccz-1, cdc-7, chin-1, copd-1, coq-2, coq-5, coq-8, cox-15, cpb-1, cpn-1, cra-1, cri-3, dap-3, dars-2, ddl-3, deps-1, dlat-1, dlst-1, duo-1, eelo-2,
eif-2A, elo-1, enol-1, erfa-3, F02E9.7, F13D12.5, F26F2.7, F30F8.9, F35G12.12, F37A4.1, F44E7.4, F46B6.6, F52C12.2, F52C6.3, F54D5.7, F59A3.12, F59A3.2, fars-1, fars-3, fask-1, fbxa-197, fbxl-3, fdps-1, fkb-6, gars-1,
gdh-1, gly-10, gmps-1, gop-1, gsy-1, gtbp-1, H43I07.1, heri-1, him-3, hmgr-1, hpo-32, hrde-2, hrdl-1, hsp-75, iars-1, iars-2, ima-2, imph-1, ipla-6, K10C3.5, K11H12.8, kars-1, kdin-1, let-630, let-754,
letm-1, lsl-1, M01F1.4, M01F1.8, mars-1, mccc-1, mina-1, mip-1, mma-1, mppb-1, mpst-1, mrps-15, mrps-18C, mrps-30, msh-6, mspn-1, mut-14, mut-7, ndx-7, nfs-1, nmrk-1, npl-4.2, nsun-5, nud-1, obr-4,
odr-8, ogdh-1, ola-1, pas-1, pas-4, pas-7, pdhb-1, pdhk-2, pfn-1, pges-2, pgl-2, pitr-1, ppgn-1, ppm-1.A, prmt-5, pyk-1, qns-1, R05H10.3, R06C7.2, R07B7.2, R119.1, R119.3, R31.2, rad-54.L, ran-3,
rde-1, ric-7, rmh-1, rml-1, rpn-1, rpn-5, rpoa-2, rpt-1, rtel-1, sahd-1, sart-3, sel-11, set-17, sgt-1, skih-2, slc-25A42, slc-25A51, slc-30A9, srdf-3, sucg-1, T04A8.7, T09F3.2, T10F2.2, T14B4.1, tag-296,
tars-1, tkt-1, trd-1, ttc-37, tufm-2, uba-1, uba-5, upp-1, vacl-14, vars-1, vpr-1, vps-35, vps-8, wago-1, wrn-1, Y32H12A.7, Y37E3.17, Y41E3.7, Y54E10A.11, Y73B6BL.23, ymel-1, zim-3, zipt-7.1, ZK1236.1, ZK1320.9
